Decreased Paired-Pulse Facilitation MP:0002920
Mus musculus, Enrichr library MGI Mammalian Phenotype Level 4 2024

Set type: genes associated with a phenotype
Resource: http://www.informatics.jax.org/

Genes (24):
- Ank2 (ankyrin 2, brain)
- Atxn1 (ataxin 1)
- Camk2a (calcium/calmodulin-dependent protein kinase II alpha)
- Chrm1 (cholinergic receptor, muscarinic 1, CNS)
- Fbxl20 (F-box and leucine-rich repeat protein 20)
- Grik2 (glutamate receptor, ionotropic, kainate 2 (beta 2))
- Grik3 (glutamate receptor, ionotropic, kainate 3)
- Grm4 (glutamate receptor, metabotropic 4)
- Htr1a (5-hydroxytryptamine (serotonin) receptor 1A)
- Ip6k1 (inositol hexaphosphate kinase 1)
- Lrrtm3 (leucine rich repeat transmembrane neuronal 3)
- Lynx1 (Ly6/neurotoxin 1)
- Mapk9 (mitogen-activated protein kinase 9)
- Pfn2 (profilin 2)
- Pdzd8 (PDZ domain containing 8)
- Rbfox3 (RNA binding protein, fox-1 homolog (C. elegans) 3)
- Rims1 (regulating synaptic membrane exocytosis 1)
- Rnf112 (ring finger protein 112)
- Rock2 (Rho-associated coiled-coil containing protein kinase 2)
- Sct (secretin)
- Snap25 (synaptosomal-associated protein 25)
- Stxbp5l (syntaxin binding protein 5-like)
- Uchl1 (ubiquitin carboxy-terminal hydrolase L1)
- Usp14 (ubiquitin specific peptidase 14)
